Disease: alcohol-related birth defects
Species: Xenopus laevis
Database: Alliance of Genome Resources disease annotations
Description: A fetal alcohol spectrum disorder that results in damage to organs, bones, or muscles due to prenatal alcohol exposure.
Identifier: DOID:0050668
Synonyms: alcohol fetopathy; alcohol-related birth defect; ARBD
Parent terms: is a fetal alcohol spectrum disorder
Evidence codes: IEA electronic annotation

Associated genes (5):
- ank3.L (ankyrin 3, node of Ranvier (ankyrin G) L homeolog): implicated via orthology, IEA based on ANK3 (Hsa)
- ank3.S (ankyrin 3, node of Ranvier (ankyrin G) S homeolog): implicated via orthology, IEA based on ANK3 (Hsa)
- arhgef10.L (Rho guanine nucleotide exchange factor 10 L homeolog): implicated via orthology, IEA based on ARHGEF10 (Hsa)
- arhgef10.S (Rho guanine nucleotide exchange factor 10 S homeolog): implicated via orthology, IEA based on ARHGEF10 (Hsa)
- rps6ka1.L (ribosomal protein S6 kinase A1 L homeolog): implicated via orthology, IEA based on RPS6KA1 (Hsa)
